Organism: Xenopus laevis
Source: Gene Ontology annotations
Aspect: molecular function
Evidence codes: IEA electronic annotation

Genes annotated directly: enables, IEA (10):
asmt.S, asmtl.L, cmtr1.L, cmtr1.S, cmtr2.L, comt.2.S, comt.S, henmt1.L, mepce.L, MGC147226.S

Further genes annotated to more specific terms (12):
bcdin3d.L, coq3.L, dcph1.L, fbl.S, icmt.L, icmt.S, lcmt1.L, lcmt1.S, mrm3.L, pcmt1.L, pcmtd2.L, XB5997770.L

GO term: O-methyltransferase activity
Catalysis of the transfer of a methyl group to the oxygen atom of an acceptor molecule.
Identifier: GO:0008171
Parent terms: is a methyltransferase activity
Child terms with annotated genes: methyltransferase cap1 activity (2); carboxyl-O-methyltransferase activity (8); catechol O-methyltransferase activity (2); acetylserotonin O-methyltransferase activity (1); 3-demethylubiquinol 3-O-methyltransferase activity (1); RNA 2'-O-methyltransferase activity (4); methyltransferase cap2 activity (1)
